Phenotype: abnormally decreased thickness of motor neuron
Species: Xenopus laevis
Database: Xenbase phenotype annotations
Description: Abnormal(ly) decreased thickness of motor neuron (Temporary definition).
Identifier: XPO:0115702

Genes whose perturbation gives this phenotype (2):
- htt.L (huntingtin L homeolog): morpholino injection PMID:26192473
- htt.S (huntingtin S homeolog): morpholino injection PMID:26192473
